Organism: Homo sapiens
Source: ChEA3 tissue library, endocrine glands
Content: genes co-expressed with the factor in samples of this tissue

Co-expressed genes (300):
LIMD2, RNFT1, TIMD4, PTPN5, RP11-157L3.11, GLYAT, PRF1, RP11-718B12.1, SUMO2P3, CH17-8C20.4, CDC42P6, OR1N2, RP11-428O23.1, RPS11P1, HNRNPUP1, SPAG11B, RP11-87C12.2, AC011380.8, RBMXP2, RP11-104C4.6, PTPN6, CHRDL2, AC011530.4, LGALS9C, NCOA5,
C11orf24, RP11-58K22.2, AC092610.12, LGALS9, TMEM35A, GGNBP2, NRDC, PITPNB, TMEM256-PLSCR3, DTNBP1, SFR1, TRIM31, CDNF, IFI27, BRMS1, DNAJC17, RP11-378G13.2, NDP, RP11-613M10.9, RP11-669B18.1, MED15, SPATA2P1, RNF208, NIPAL2, GPX1P2,
CRNKL1, PLAAT4, CHCHD2P9, FABP3, WDR81, RNF222, AC009299.4, KCNC4, BMS1P17, LGMNP1, RP11-216N14.7, CSTL1, HEPHL1, CTD-2331H12.8, CPLX4, MAN2B2, RP11-15J10.8, CCDC74BP1, RP1-217P22.2, CTD-2568A17.1, CTD-2290C23.1, RPL37P2, ACTR3B, CCDC137, NOS2,
TAF10, NPM1P27, BGLAP, TCF21, RP11-815N9.2, RP11-216M21.1, TBCB, NPDC1, SPAG16, TMEM150B, CTRL, GPR141, CD6, ATP5F1AP2, IFI30, SCTR, PACRG, UBAP1L, RPL5P8, MYBBP1A, C8orf82, USP29, GRAMD1A, VHL, MEAF6,
SEM1, RP11-542C16.2, PNLIPP1, RP11-75L1.2, CLEC3A, SFXN3, CRTAM, APOBEC3F, CHIAP2, PRMT7, MATK, ESS2, KDM4D, RPL15P2, FBXO24, DCDC1, PAIP1, NOS3, NYAP2, NGDN, FOXO6, GLUD2, PARVB, FUT2, ADCY2,
PSME2, NAP1L6P, SRP72, GIPR, AIF1, RP11-763B22.3, SGK3, RPL29P12, SLC7A13, FXR2, C1QA, GP6, COA6, SETD6, OLA1, AMER3, SEC14L5, NLRP3, LRRC7, BRF2, ZFYVE19, MMP19, KMT5B, PSKH1, UBE2D2,
ADARB1, KRABD2, CHEK1, TPTE2P6, GPX1P1, IGFL4, BRDT, SPAG8, LIPT1, GSDMC, RPSAP36, TUFM, PSME2P2, FBXO16, EGFL7, RP11-190G13.4, FAM221B, NDUFS2, SLC25A13, TZMP1, SETD1A, SP3, ABRACL, MDP1, GHITM,
AC004158.1, RAPSN, DUSP23, RXFP1, RP11-490G8.1, RTL6, SENP8, ZNF331, EPAS1, LOXL1, GATM, EXOSC7, SNX20, RP11-484L7.2, RP1-296G17.3, OR51E2, NIM1K, SAMD9L, OARD1, SNX6, DHTKD1, FAM86B3P, NLRP12, PLIN2, ZBTB46,
SPART, SFT2D3, AC068522.4, C1orf56, POC1B, RBM26, CLEC7A, RP11-531F16.3, MBD4, RP11-288G3.3, NAF1, UGT8, GNB4, NDUFV2P1, MASP2, BLM, TEDC1, SPATA31A7, GBP6, MAMSTR, IFI16, OGDH, JDP2, ALOX12P2, POTEF,
LAP3, AC006335.11, SNRPB2, PECR, FAM110D, TEDDM1, FDXACB1, NAP1L3, NSMCE3, RP11-597D13.7, NBPF11, ACP7, CGAS, RP11-343B5.1, ANKRD16, HACD4, AL023806.1, EPPIN, SMC6, HYAL1, MIER3, SHF, DOT1L, ZNF574, RAP2B,
TESPA1, ZBTB24, SH2D1B, ZDHHC16, CYB5D2, FBXW9, C11orf58, LCTL, CD33, DBR1, ZSCAN2, WNT10A, VPS33B, BTBD7, SERPINA10, CYP4F8, PRR4, MCOLN2, UQCRC2, PRKD2, RP11-108M9.5, PSMB3, MAGEA6, SCOC, CATSPERG,
NPM1P34, BNIP3P1, AP000662.9, RP11-208P4.1, ACOT2, ANAPC15, RP11-58E21.1, CWF19L1, MIER2, SH3BGRL3, EXD1, MS4A6A, ZNF616, DHFR2, DHX8, KLHL4, FANCF, CHCHD10, TMEM52, TRA2B, MRPS35, ABHD3, ZNF20, MANBAL, SPRED3

Transcription factor: PLSCR1 (phospholipid scramblase 1)
